maleylacetoacetate isomerase activity
Xenopus laevis, Gene Ontology annotations

Catalysis of the reaction: 4-maleylacetoacetate = 4-fumarylacetoacetate.

Identifier: GO:0016034
Parent terms: is a cis-trans isomerase activity
Aspect: molecular function
Evidence codes: IEA electronic annotation

Genes annotated directly (1):
- gstz1.L (glutathione S-transferase zeta 1 L homeolog): enables, IEA
